Organism: Mus musculus
Source: Rat Genome Database disease ontology annotations
Evidence codes: IAGP association of genotype and phenotype; ISO sequence orthology

Genes annotated directly (11):
- Ccdc141 (coiled-coil domain containing 141): ISO from CTD; ISO from ClinVar PMID:25741868
- Fgf8 (fibroblast growth factor 8): ISO from CTD; ISO from ClinVar PMID:23533228
- Fgfr1 (fibroblast growth factor receptor 1): ISO from CTD; ISO from ClinVar PMID:12627230; ISO PMID:16606836; 3 more
- Gnrh1 (gonadotropin releasing hormone 1): ISO from CTD PMID:19535795
- Gnrhr (gonadotropin releasing hormone receptor): IAGP from MouseDO; ISO from CTD; ISO from OMIM; 2 more
- Hs6st1 (heparan sulfate 6-O-sulfotransferase 1): ISO from CTD; ISO from ClinVar PMID:21700882
- Nsmf (NMDA receptor synaptonuclear signaling and neuronal migration factor): ISO from CTD; ISO PMID:17235395
- Polr3b (polymerase (RNA) III (DNA directed) polypeptide B): ISO from ClinVar PMID:16199547
- Sema3e (sema domain, immunoglobulin domain (Ig), short basic domain, secreted, (semaphorin) 3E): ISO from CTD; ISO from ClinVar PMID:25741868
- Sox11 (SRY (sex determining region Y)-box 11): ISO from ClinVar PMID:25741868
- Wdr11 (WD repeat domain 11): ISO from CTD; ISO from ClinVar PMID:25741868

Genes annotated directly: ISO from CTD (16):
Kiss1r, Prokr2, Kiss1, Sox10, Fgf17, Tac2, Sema3a, Sra1, Prok2, Fezf1, Flrt3, Spry4, Chd7, Axl, Dusp6, Tacr3

Disease: hypogonadotropic hypogonadism 7 with or without anosmia
A hypogonadotropic hypogonadism that has material basis in homozygous or compound heterozygous mutation in the GNRHR gene on chromosome 4q13, sometimes in association with mutation in another gene. No patients with anosmia have been reported.
Identifier: DOID:0090078
Synonyms: GNRHR-related condition; GNRHR-RELATED DISORDERS; HH7; idiopathic hypogonadotropic hypogonadism; IHH; ISOLATED CONGENITAL HYPOGONADOTROPIC HYPOGONADISM
Parent terms: is a autosomal recessive disease; is a hypogonadotropic hypogonadism
